Organism: Drosophila melanogaster
Source: Gene Ontology annotations
Aspect: biological process
Evidence codes: IGI genetic interaction; IMP mutant phenotype

Genes annotated directly (3):
- Wnt5 (Wnt oncogene analog 5): involved in, IGI with drl PMID:12660735; IMP PMID:25981040
- drl (derailed): involved in, IGI with Wnt5 PMID:12660735; IMP PMID:25981040
- Drl-2 (Derailed 2): involved in, IMP PMID:25981040

GO term: chemorepulsion of axon
The process in which a neuron growth cone is directed to a specific target site in response to a repulsive chemical cue.
Identifier: GO:0061643
Parent terms: is a negative chemotaxis; part of axon guidance; part of cellular response to chemical stimulus
